Gene set: Ganglioglioma
Species: Homo sapiens
Database: Enrichr library Rare Diseases AutoRIF ARCHS4 Predictions
Set type: genes associated with a disease
Resource: https://amp.pharm.mssm.edu/geneshot/

Genes (200):
SORT1, ANKRD52, PLEKHM2, TJP2, ZDHHC5, MTSS2, PI4KA, SREBF2, UBR4, HNRNPUL2, LMNB1, SUPT6H, PIP5K1C, ARHGEF10L, SDF4, NEURL4, SELENON, USP19, CHMP4B, ADGRB2, GNL1, B4GALT5, GSK3A, TBC1D9B, DVL3,
GPRC5B, TTYH3, FUBP3, GLUD1, APP, GTF2IP4, AP3D1, PNPLA6, ARHGEF11, NELFB, GIT1, SEC61A1, KDM5C, DENND5A, PRRC2B, ABL1, SKI, HCFC1, TRIM28, OGFR, CTIF, EEF2, GATAD2A, HTT, DAB2IP,
FBXL19, RPTOR, PKM, ARHGEF2, LLGL1, MPRIP, DDB1, TAOK2, NFE2L1, PTPN11, NACC2, FAM168A, NCOR2, LRRC59, SRC, AP2B1, SLC4A2, SLC39A7, SEPTIN9, HNRNPUL1, CCAR2, PTMS, SPTBN1, HNRNPU, MAFG,
FMNL2, MAPKAPK2, PRRC2A, MAP4, GTF3C1, CENPB, ATXN7L3, USP5, RANGAP1, SMG5, CIC, PTPRS, AGAP3, TNPO2, CTNNA1, DOT1L, TRIO, GALNT2, ILF3, NOMO1, NUCB1, DCTN1, UBA1, LSS, TMEM63B,
MINK1, DNAJC5, CALM3, DLG4, CIT, SH3PXD2B, RAB35, INCENP, LARP1, LAMP1, GDI1, ARHGAP21, WNK1, PPP3R1, ADD1, FAM168B, REXO1, CLIP2, MAP4K4, GRINA, GCN1, CYFIP1, ARHGAP35, SIRPA, SPAG9,
EPB41L2, PTPA, KHSRP, DYNLL2, SRCAP, NACC1, CMTR1, MYO9B, NCS1, DNAJB2, SBF1, ZC3H7B, ARL8A, GANAB, ERF, FSCN1, ATRN, PRPF19, CARM1, INF2, STRN4, TFE3, SMARCD1, PRPF8, UBQLN1,
HNRNPL, ABR, DYNC1H1, ABCA2, NDST1, TRRAP, SENP3, ACAP3, ATN1, INTS1, PFKFB3, YKT6, EIF4G1, MTCL2, CLTC, ANAPC2, HUWE1, ACIN1, MEGF8, CHD4, BLTP2, CDC42BPB, PAFAH1B1, ARF3, PTBP1,
PLCG1, PTPN23, RALGDS, NOP9, ATXN2L, MLLT1, CLPTM1, SCRIB, GNB1, RAD23B, YWHAG, IPO7, LMNB2, SCAF1, SPTAN1, U2AF2, LRP1, UPF1, APH1A, PHRF1, HIRA, HDLBP, GPR107, KLC2, BAG6
